Organism: Homo sapiens
Source: Enrichr library Rummagene signatures
Set type: gene sets mined from supplementary tables of open-access papers
Resource: https://rummagene.com/

Labelled up (98):
MXD1 GULP1 GRHL3 REPIN1 NOD2 CREG1 CEBPG FOXQ1 EPAS1 TRIB3 WFS1 MYCL NOTCH3 ELF3 FOSB CARF MAML3 CITED2 KRT13 CEBPB CDK5RAP3 ZNF277 NFIL3 ZMAT3 S100A8
DLX3 NFE2L2 ATF5 FOXA2 NFE2L1 ARHGEF2 EDA2R H1-2 MXI1 RXRA TRIB1 JUNB KLF5 GADD45A ZNF467 AHR HOPX TGIF1 BTG2 FOSL2 OVOL1 NOTCH1 GRHL1 ID4 MAFB
TSC22D3 SREBF1 KLF3 S100A9 FZD6 DDIT3 PPARG NFKBIZ MYCLP1 BAG1 CDKN1A ZNF185 HEY1 FOS CERS4 HSF4 RBCK1 ZNF667 BARX2 NAB2 CEBPA FOXN1 VEGFA SOX6 HOXD8
SMYD3 MLXIPL RARG ZFP36 KLF4 CEBPD LARP1B HES2 ZBTB7B U2AF1L4 ATF6 CPSF4 MDM2 TRAF1 TRIM29 CASZ1 EGR1 FOXP2 CERS3 POU2F3 ZNF750 ETS2 FLYWCH1

Set: PMC6719800-NIHMS1538149-supplement-2.xlsx-M NHEK DIFF UP TFs-GeneName
Study: PMC6719800
